Gene list: BL6995 (ZFYVE19)
Species: Homo sapiens
Database: Harmonizome dataset NURSA Protein Complexes
Set type: protein complex
Association: protein-protein complex associations by identification of protein in complex recovered using IP-MS
Measurement: protein complex by immuno-precipitation followed by mass spectrometry

Genes (61):
VIM, EEF1D, HSPB1, TUBA3E, WDR6, ACTG2, SEPTIN10, RUVBL1, CCAR2, P2RX2, RUVBL2, HSPA1B, HSPA2, XRCC6, TUBA1C, TUBB, DDX17, LGALS3, HSPA6, RARS1, ZFYVE19, LMNA, NDRG1, RACGAP1, HSPA5,
SLC34A2, CCT8, IFT88, EEF1G, KIF24, GCN1, MYH9, TFCP2, UNC13B, SF3A1, EEF1A2, DCD, GAPDH, HSD17B4, HSPA1L, TUBB6, ACTG1, DSP, RPLP0, ACTL6A, CIT, NUCLEOLIN, HSPA8, LYZ, AANAT,
TUBB4B, TPR, EIF4A2, HNRNPU, CCT3, ADAMTS10, HSPD1, FLNA, SEC31A, CLTC, DYNC1H1
